Relations of Homo sapiens DDX17 in curated interaction databases, through Pathway Commons

DDX17 interacts with AAR2 (BioGRID) [PMID 28515276]; ACE2 (BioGRID) [PMID 34709727, 36057605]; ACIN1 (BioGRID) [PMID 22939629]; ACTC1 (BioGRID) [PMID 30890647]; ADAR (BioGRID) [PMID 22939629]; AGR2 (BioGRID) [PMID 30575818]; AHCY (IntAct) [PMID 28877994]; AIMP2 (BioGRID) [PMID 35546148]; AIRE (BioGRID) [PMID 20085707]; ALDH1B1 (BioGRID) [PMID 35831314]; ALDH9A1 (BioGRID) [PMID 35831314]; AMPD2 (IntAct/BioGRID) [PMID 28514442]; AMY1A (IntAct/BioGRID) [PMID 28514442, 33961781]; AMY1B (IntAct/BioGRID) [PMID 28514442, 33961781]; AMY1C (IntAct/BioGRID) [PMID 28514442, 33961781]; ANLN (BioGRID) [PMID 31586073]; ANXA1 (IntAct) [PMID 23754495]; APBB1 (BioGRID) [PMID 16055720]; APP (BioGRID) [PMID 21832049]; AR (BioGRID) [PMID 35785414]; ARAF (BioGRID) [PMID 29777862]; ARHGAP24 (BioGRID) [PMID 36168627]; ARIH2 (BioGRID) [PMID 31253590]; ASXL1 (BioGRID) [PMID 32683582, 36180891]; ASXL2 (BioGRID) [PMID 36180891].
DDX17 interacts with ATF1 (BioGRID) [PMID 26344197, 29884807, 35271311, 35831314]; ATG13 (BioGRID) [PMID 35271311]; ATXN2 (BioGRID) [PMID 26344197]; ATXN2L (BioGRID) [PMID 26344197]; AURKA (IntAct/DIP) [PMID 24358021]; AURKB (BioGRID) [PMID 31586073]; BAG1 (BioGRID) [PMID 34428256]; BAP1 (BioGRID) [PMID 35446349]; BIRC3 (BioGRID) [PMID 30948266]; BRCA1 (BioGRID) [PMID 26831064]; BRD4 (BioGRID) [PMID 30554943, 31239290]; BRD7 (BioGRID) [PMID 30940648]; BTF3 (BioGRID) [PMID 33644029]; BTRC (BioGRID) [PMID 36199071]; BYSL (IntAct/BioGRID) [PMID 25416956, 32296183]; C14orf119 (BioGRID) [PMID 35271311]; CAND1 (IntAct/BioGRID) [PMID 21145461]; CAPZB (BioGRID) [PMID 35271311]; CBL (BioGRID) [PMID 36470425]; CBLL1 (IntAct/BioGRID) [PMID 36266428]; CCDC187 (BioGRID) [PMID 32296183]; CCDC8 (BioGRID) [PMID 24711643]; CCNB2 (IntAct/DIP) [PMID 24358021]; CCNE2 (IntAct/DIP) [PMID 24358021]; CCNF (BioGRID) [PMID 36114006].
DDX17 interacts with CCP110 (IntAct) [PMID 35709258]; CD81 (BioGRID) [PMID 23463506]; CDC37 (IntAct/BioGRID) [PMID 16611982, 24189400, 25036637]; CDC5L (IntAct/BioGRID) [PMID 20467437]; CDK1 (IntAct/DIP) [PMID 24358021]; CDK2 (IntAct/DIP/BioGRID) [PMID 21319273, 24358021]; CDK7 (BioGRID) [PMID 36042349]; CDK9 (BioGRID) [PMID 26209609]; CDKN1B (IntAct/DIP) [PMID 24358021]; CENPA (IntAct/DIP/BioGRID) [PMID 20080577]; CEP135 (IntAct) [PMID 35709258]; CEP192 (IntAct) [PMID 35709258]; CEP250 (BioGRID) [PMID 23443559]; CEP63 (IntAct) [PMID 35709258]; CFAP418 (IntAct) [PMID 36233334]; CFTR (IntAct) [PMID 36012204]; CHD3 (BioGRID) [PMID 28977666]; CHD4 (BioGRID) [PMID 28977666]; CHMP2A (BioGRID) [PMID 35831314]; CHMP4B (BioGRID) [PMID 31586073]; CHMP4C (BioGRID) [PMID 31586073]; CIC (BioGRID) [PMID 29844126]; CIT (BioGRID) [PMID 31586073]; CMTR1 (BioGRID) [PMID 30320910]; CNTNAP1 (BioGRID) [PMID 30792309].
DDX17 interacts with COP1 (BioGRID) [PMID 37689310]; COPS5 (IntAct/BioGRID) [PMID 21145461]; CPSF6 (BioGRID) [PMID 26344197, 35271311]; CREBBP (BioGRID) [PMID 17226766]; CRY1 (IntAct) [PMID 23133559]; CRY2 (BioGRID) [PMID 25756610]; CSNK2A1 (IntAct/BioGRID) [PMID 22113938]; CTCF (IntAct/BioGRID) [PMID 24725430, 30459231]; CTNNB1 (BioGRID) [PMID 27684187]; CTTN (IntAct) [PMID 28877994]; CUL1 (IntAct/BioGRID) [PMID 21145461]; CUL2 (IntAct/BioGRID) [PMID 21145461]; CUL3 (IntAct/BioGRID) [PMID 21145461, 35563538]; CUL4B (BioGRID) [PMID 28225217]; CUL7 (BioGRID) [PMID 24711643]; CYLD (BioGRID) [PMID 27591049]; DCAF12 (BioGRID) [PMID 37689310]; DCAF4 (BioGRID) [PMID 37689310]; DCP1A (IntAct/DIP) [PMID 21876179]; DCP2 (IntAct/DIP) [PMID 21876179]; DDRGK1 (BioGRID) [PMID 32807901]; DDX1 (BioGRID) [PMID 35831314]; DDX21 (BioGRID) [PMID 35271311]; DDX23 (HPRD) [PMID 15848144]; DDX39B (BioGRID) [PMID 35973989].
DDX17 interacts with DDX3X (DIP/BioGRID) [PMID 20080577, 34445801, 35831314]; DDX41 (IntAct) [PMID 25920683]; DDX5 (BIND/IntAct/DIP/BioGRID/HPRD) [PMID 10837141, 12595555, 15298701, 15848144, 19626115, 19995069 and 9 more]; DDX6 (IntAct/BioGRID) [PMID 26184334, 32296183]; DGCR8 (IntAct/DIP/BioGRID) [PMID 17765891, 19626115, 24581491]; DHX15 (BioGRID) [PMID 26344197, 35831314]; DHX9 (BioGRID/HPRD) [PMID 15848144, 22939629, 35271311, 35831314]; DICER1 (IntAct) [PMID 21858095]; DISC1 (IntAct) [PMID 31413325]; DOT1L (BioGRID) [PMID 35850772]; DROSHA (IntAct/DIP) [PMID 19626115, 22222205, 24581491]; DSP (DIP) [PMID 20080577]; DUX4 (BioGRID) [PMID 26816005]; ECT2 (BioGRID) [PMID 31586073]; EED (BioGRID) [PMID 24457600]; EEF1A1 (BioGRID) [PMID 26344197]; EFTUD2 (BioGRID/HPRD) [PMID 15848144, 22939629, 28515276]; EGFR (IntAct/BioGRID) [PMID 27956147]; EIF4A1 (DIP) [PMID 20080577]; EIF4A3 (IntAct/BioGRID) [PMID 23084401]; EIF5A (BioGRID) [PMID 22939629]; ELAVL1 (BioGRID/HPRD) [PMID 15848144, 19322201, 29395067]; EMC9 (BioGRID) [PMID 35271311]; EP300 (BioGRID) [PMID 17226766, 19995069, 20663877, 33742100]; ERCC6 (BioGRID) [PMID 26030138].
DDX17 interacts with ESR1 (BIND/IntAct/BioGRID) [PMID 12738788, 19995069, 20348541, 20663877, 21182205, 25604459]; EWSR1 (BioGRID) [PMID 24999758, 29884807, 35831314]; EXOSC3 (IntAct/DIP) [PMID 18334637]; EXOSC5 (IntAct/DIP) [PMID 18334637]; EZH2 (BioGRID) [PMID 36517590]; FAF1 (BioGRID) [PMID 28443643]; FANCD2 (BioGRID) [PMID 31180492]; FBL (HPRD) [PMID 10837141, 15848144]; FBP1 (BioGRID) [PMID 32041737]; FBXO6 (BioGRID) [PMID 22268729]; FBXO7 (BioGRID) [PMID 27503909]; FBXW7 (BioGRID) [PMID 25720964, 33658012]; FKBP5 (BioGRID) [PMID 35831314]; FLNA (DIP) [PMID 20080577]; FN1 (BioGRID) [PMID 19738201]; FNBP4 (IntAct/BioGRID) [PMID 28514442, 33961781]; FOS (BioGRID) [PMID 17226766]; FOXC1 (BioGRID) [PMID 34551306]; FUS (IntAct/BioGRID) [PMID 26344197, 27460707, 29884807, 35271311, 35831314]; FXR2 (BioGRID) [PMID 30217970]; FZR1 (BioGRID) [PMID 33306668]; GABARAP (IntAct) [PMID 20562859]; GABARAPL1 (IntAct) [PMID 20562859]; GABARAPL2 (IntAct) [PMID 20562859]; GAS8 (IntAct/BioGRID) [PMID 32296183].
DDX17 interacts with GLA (BioGRID) [PMID 35831314]; GLDC (BioGRID) [PMID 34244482]; GRB2 (IntAct/BioGRID) [PMID 25416956]; H1-10 (HPRD) [PMID 15848144]; H1-2 (HPRD) [PMID 15848144]; H4C1 (BioGRID) [PMID 30804502]; H4C11 (BioGRID) [PMID 30804502]; H4C12 (BioGRID) [PMID 30804502]; H4C13 (BioGRID) [PMID 30804502]; H4C14 (BioGRID) [PMID 30804502]; H4C15 (BioGRID) [PMID 30804502]; H4C16 (BioGRID) [PMID 30804502]; H4C2 (BioGRID) [PMID 30804502]; H4C3 (BioGRID) [PMID 30804502]; H4C4 (BioGRID) [PMID 30804502]; H4C5 (BioGRID) [PMID 30804502]; H4C6 (BioGRID) [PMID 30804502]; H4C8 (BioGRID) [PMID 30804502]; H4C9 (BioGRID) [PMID 30804502]; HADHB (BioGRID) [PMID 34133714]; HDAC1 (IntAct/BioGRID/HPRD) [PMID 15298701, 19995069, 20663877]; HDAC2 (BioGRID) [PMID 19995069, 20663877, 30737378]; HDAC3 (BioGRID) [PMID 19995069, 20663877]; HDAC5 (BioGRID) [PMID 21081666]; HDAC6 (BioGRID) [PMID 35676659].
DDX17 interacts with HDGF (IntAct/BioGRID) [PMID 21907836]; HEXIM1 (BioGRID) [PMID 29845934]; HJURP (DIP) [PMID 20080577]; HNRNPA1 (BioGRID/HPRD) [PMID 15848144, 17643375, 22446626, 25324306, 26344197, 34079125]; HNRNPA2B1 (HPRD) [PMID 15848144]; HNRNPA3 (BioGRID/HPRD) [PMID 15848144, 26344197]; HNRNPC (HPRD) [PMID 15848144]; HNRNPD (IntAct/DIP/BioGRID) [PMID 24358021, 35271311]; HNRNPDL (BioGRID) [PMID 35831314]; HNRNPH1 (IntAct/BioGRID) [PMID 17643375, 26760575, 32296183, 35831314]; HNRNPH3 (IntAct/BioGRID) [PMID 22365833]; HNRNPK (IntAct/BioGRID/HPRD) [PMID 15848144, 22365833, 34133714]; HNRNPL (BioGRID/HPRD) [PMID 15848144, 26344197, 35271311]; HNRNPM (BioGRID) [PMID 35831314]; HNRNPR (BioGRID/HPRD) [PMID 15848144, 35831314]; HNRNPU (DIP/BioGRID/HPRD) [PMID 15848144, 20080577, 35831314]; HNRNPUL1 (BioGRID) [PMID 35831314]; HSCB (IntAct/BioGRID) [PMID 28380382]; HSPA5 (BioGRID) [PMID 35831314]; HSPA8 (BioGRID) [PMID 27684187, 32687490]; HSPD1 (BioGRID) [PMID 22939629]; ICAM1 (BioGRID) [PMID 23463506]; IFI44L (HPRD) [PMID 15848144]; IGF2BP3 (BioGRID) [PMID 35031058]; IGHA1 (IntAct) [PMID 28514442].
DDX17 interacts with IGHA2 (IntAct) [PMID 28514442]; IGSF8 (BioGRID) [PMID 23463506]; IKZF1 (BioGRID) [PMID 35583604]; IKZF3 (BioGRID) [PMID 35583604]; ILF2 (BioGRID) [PMID 35831314]; ILF3 (BioGRID) [PMID 35271311, 35831314]; ILK (BioGRID) [PMID 26344197]; INO80B (BioGRID) [PMID 28561026]; ISG15 (BioGRID) [PMID 16009940, 33024031]; ITFG1 (BioGRID) [PMID 25437307]; ITGA4 (BioGRID) [PMID 22623428]; IVNS1ABP (BioGRID) [PMID 23825951]; JMJD6 (IntAct) [PMID 24498420]; JUN (IntAct) [PMID 25609649]; KAT2B (BioGRID) [PMID 17226766]; KAT6A (BioGRID) [PMID 36180891]; KHDRBS1 (BioGRID) [PMID 26344197]; KHDRBS2 (BioGRID) [PMID 17643375]; KIF14 (BioGRID) [PMID 31586073]; KIF20A (BioGRID) [PMID 31586073]; KIF23 (BioGRID) [PMID 31586073]; KIN (BioGRID) [PMID 24140279]; L1TD1 (IntAct) [PMID 25702638]; LARP7 (BioGRID) [PMID 29845934]; LGALS9 (BioGRID) [PMID 31995728].
DDX17 interacts with LGR4 (BioGRID) [PMID 24639526]; LIN28A (IntAct) [PMID 34816099]; LMO7 (DIP) [PMID 20080577]; LNX1 (IntAct/BioGRID/HPRD) [PMID 16189514, 32296183]; LOXL2 (BioGRID) [PMID 31409639]; LRRC31 (BioGRID) [PMID 33005030]; LRRC59 (BioGRID) [PMID 32788342]; LSM1 (BioGRID) [PMID 22863883]; MAEA (BioGRID) [PMID 33961781]; MAGOH (IntAct/BioGRID) [PMID 23084401]; MAP1LC3A (IntAct/BioGRID) [PMID 20562859, 22963397]; MAP1LC3B (IntAct/BioGRID) [PMID 20562859, 33545068]; MAPT (IntAct) [PMID 26269332, 35063084]; MATR3 (IntAct/BioGRID) [PMID 26496610, 29511296, 29884807]; MAU2 (BioGRID) [PMID 31010829]; MAX (BIND) [PMID 12808131]; MBD5 (BioGRID) [PMID 36180891]; MBD6 (BioGRID) [PMID 36180891]; MBNL1 (BioGRID) [PMID 21900255]; MCM2 (BioGRID) [PMID 25963833]; MCM5 (BioGRID) [PMID 25963833]; MDM2 (BioGRID) [PMID 17226766]; MECOM (BioGRID) [PMID 30462309]; MEN1 (BioGRID) [PMID 35850772]; MEPCE (BioGRID) [PMID 17643375, 29845934].
DDX17 interacts with METTL14 (IntAct/BioGRID) [PMID 29507755]; MEX3C (IntAct) [PMID 22863774]; MKI67 (HPRD) [PMID 15848144]; MOSPD2 (IntAct) [PMID 29858488]; MTF1 (BioGRID) [PMID 28416769]; MYC (BIND/IntAct/BioGRID) [PMID 12808131, 21150319, 29467282, 35013218, 36424410]; MYCN (BioGRID) [PMID 35013218]; NAA40 (BioGRID) [PMID 33916271]; NAPA (IntAct) [PMID 28877994]; NAPG (IntAct) [PMID 28877994]; NBEAL2 (IntAct) [PMID 29187380]; NBR1 (BioGRID) [PMID 33545068]; NCBP1 (IntAct) [PMID 32960270]; NCBP3 (IntAct) [PMID 32960270]; NCL (BioGRID/HPRD) [PMID 15848144, 35831314]; NCOA1 (HPRD) [PMID 11250900]; NCOA2 (HPRD) [PMID 11250900]; NCOA3 (HPRD) [PMID 11250900]; NDN (IntAct/BioGRID) [PMID 32529326]; NEDD8 (IntAct/BioGRID) [PMID 21145461]; NEK4 (IntAct/BioGRID) [PMID 25798074]; NFAT5 (IntAct) [PMID 22266867]; NFKB1 (IntAct) [PMID 25609649]; NFX1 (BioGRID) [PMID 31059266]; NIF3L1 (IntAct/BioGRID) [PMID 28514442].
DDX17 interacts with NIPBL (BioGRID) [PMID 31010829]; NLE1 (BioGRID) [PMID 37689310]; NLRP7 (BioGRID) [PMID 33838681]; NOLC1 (HPRD) [PMID 15848144]; NONO (IntAct/DIP/HPRD) [PMID 15848144, 24358021]; NOP2 (HPRD) [PMID 15848144]; NOSIP (BioGRID) [PMID 26344197]; NOTCH1 (IntAct/BioGRID) [PMID 23022380]; NPM1 (DIP/HPRD) [PMID 15848144, 20080577]; NR2C2 (BioGRID) [PMID 30463901]; NRP1 (BioGRID) [PMID 34709727]; NTRK1 (BioGRID) [PMID 25921289]; NUDCD2 (BioGRID) [PMID 32665550]; NUP43 (BioGRID) [PMID 37689310]; NUPR1 (BioGRID) [PMID 32780723]; OBSL1 (BioGRID) [PMID 24711643]; ODF2 (IntAct) [PMID 35709258]; OGT (BioGRID) [PMID 32994395]; OVOL2 (BioGRID) [PMID 35896951]; P3H1 (BioGRID) [PMID 22863883]; PAGE4 (BioGRID) [PMID 32698014]; PARP1 (HPRD) [PMID 15848144]; PARVA (BioGRID) [PMID 26344197]; PCNA (BIND/IntAct) [PMID 12171929, 26030842]; PDIA3 (BioGRID) [PMID 26344197].
DDX17 interacts with PDZD8 (BioGRID) [PMID 35271311]; PHB1 (BioGRID) [PMID 27025967]; PHGDH (IntAct) [PMID 28877994]; PIAS1 (BioGRID/HPRD) [PMID 15848144, 34537242]; PIH1D1 (BioGRID) [PMID 28515276]; PIN1 (BioGRID) [PMID 16055720]; PINK1 (BioGRID) [PMID 31300519]; PLEC (BioGRID) [PMID 26344197]; PLEKHA4 (BioGRID) [PMID 31091453]; PLEKHA7 (IntAct) [PMID 28877994]; PLK1 (BioGRID) [PMID 26344197]; PLPBP (BioGRID) [PMID 26344197]; POC5 (IntAct) [PMID 35709258]; POLR2A (BioGRID) [PMID 29884807]; PPARG (BioGRID) [PMID 30699358]; PPIA (BioGRID) [PMID 28514442]; PPIB (BioGRID) [PMID 28514442, 33961781]; PPIE (BioGRID) [PMID 27684187]; PPP1CC (BioGRID) [PMID 30344098]; PPP1R7 (IntAct/BioGRID) [PMID 27173435]; PPP2R2B (IntAct) [PMID 19156129]; PRC1 (BioGRID) [PMID 31586073]; PRKACB (BioGRID) [PMID 34244791]; PRKDC (DIP/HPRD) [PMID 15848144, 20080577]; PRKN (BioGRID) [PMID 24244333, 32929329, 35256949, 35509820].
DDX17 interacts with PRMT1 (BioGRID) [PMID 34728620]; PRPF6 (BioGRID) [PMID 34133714]; PRPF8 (BioGRID/HPRD) [PMID 15848144, 28515276]; PRPSAP1 (BioGRID) [PMID 22863883]; PSMD14 (BioGRID) [PMID 30745168]; PSPC1 (BioGRID) [PMID 35271311]; PTBP1 (BioGRID) [PMID 26344197]; PTK6 (IntAct/BioGRID) [PMID 31980649, 32296183]; PTPRD (BioGRID) [PMID 22305495]; PYGB (BioGRID) [PMID 35831314]; QARS1 (BioGRID) [PMID 26344197]; RALY (BioGRID) [PMID 35831314]; RANBP2 (BioGRID) [PMID 22939629]; RARS1 (BioGRID) [PMID 35831314]; RB1CC1 (BioGRID) [PMID 34226595]; RBBP4 (DIP) [PMID 20080577]; RBBP7 (DIP) [PMID 20080577]; RBM10 (IntAct/BioGRID) [PMID 26871637, 30217970, 32296183, 34133714]; RBM14 (BioGRID) [PMID 30217970, 35271311]; RBM15 (IntAct/BioGRID) [PMID 25416956, 34133714]; RBM28 (IntAct/BioGRID) [PMID 30021884]; RBM39 (BioGRID) [PMID 28302793]; RBM4 (IntAct/BioGRID) [PMID 22365833]; RBM45 (IntAct/BioGRID) [PMID 26979993]; RBM5 (BioGRID) [PMID 30217970].
DDX17 interacts with RBM7 (BioGRID) [PMID 34133714]; RBMX (BioGRID) [PMID 35271311]; RC3H1 (BioGRID) [PMID 26170170, 30209976]; RC3H2 (BioGRID) [PMID 30209976]; RCHY1 (BioGRID) [PMID 34091597]; RECQL4 (BioGRID) [PMID 29229926]; REST (BioGRID) [PMID 27976729]; RIN3 (BioGRID) [PMID 32552912]; RIOK1 (BioGRID) [PMID 21081503]; RNF113A (BioGRID) [PMID 35819319]; RNF31 (BioGRID) [PMID 27545878]; RNF43 (BioGRID) [PMID 35676246]; RNPS1 (IntAct/BioGRID) [PMID 26496610]; RPA1 (BioGRID) [PMID 24332808]; RPA2 (BioGRID) [PMID 24332808]; RPA3 (BioGRID) [PMID 24332808]; RPN1 (IntAct) [PMID 28877994]; RPRD1B (IntAct) [PMID 28877994]; RPS6KB2 (BioGRID) [PMID 25324306]; RPSA (IntAct) [PMID 28877994]; RRBP1 (IntAct) [PMID 28877994]; RSPRY1 (IntAct) [PMID 28877994]; RTF2 (BioGRID) [PMID 26344197]; RUFY1 (BioGRID) [PMID 36282215]; RUNX1 (BioGRID) [PMID 28533407].
DDX17 interacts with RUVBL1 (DIP) [PMID 20080577]; RUVBL2 (DIP) [PMID 20080577]; RYBP (IntAct) [PMID 34316702]; SAFB (IntAct) [PMID 28877994]; SAR1A (BioGRID) [PMID 35844135]; SBDS (BioGRID) [PMID 26344197]; SCARNA22 (BioGRID) [PMID 22751105]; SCML2 (IntAct/DIP) [PMID 24358021]; SDC4 (IntAct) [PMID 28877994]; SEC13 (IntAct) [PMID 28877994]; SEC23A (IntAct) [PMID 28877994]; SEC23B (IntAct) [PMID 28877994]; SEC24C (IntAct) [PMID 28877994]; SEH1L (IntAct) [PMID 28877994]; SEMA7A (IntAct) [PMID 28877994]; SENP3 (BioGRID) [PMID 26511642]; SEPHS1 (IntAct) [PMID 28877994]; SEPTIN2 (IntAct) [PMID 28877994]; SEPTIN7 (IntAct) [PMID 28877994]; SEPTIN9 (IntAct/DIP) [PMID 24358021]; SERPINH1 (IntAct) [PMID 28877994]; SET (IntAct) [PMID 28877994]; SETD1A (IntAct) [PMID 28877994]; SF1 (IntAct/BioGRID/HPRD) [PMID 16189514, 22365833, 26420826, 28877994, 34133714]; SF3A1 (BioGRID) [PMID 22939629].
DDX17 interacts with SF3A2 (IntAct/BioGRID) [PMID 17332742]; SF3B1 (HPRD) [PMID 15848144]; SF3B3 (HPRD) [PMID 15848144]; SF3B4 (IntAct/BioGRID) [PMID 22365833]; SFPQ (IntAct/BioGRID/HPRD) [PMID 15848144, 26344197, 28877994, 34133714]; SGF29 (IntAct) [PMID 28877994]; SGTA (IntAct) [PMID 28877994]; SH3GL1 (IntAct) [PMID 28877994]; SH3KBP1 (IntAct/BioGRID) [PMID 19531213, 28877994]; SHKBP1 (IntAct) [PMID 28877994]; SIPA1L3 (IntAct) [PMID 28877994]; SLBP (IntAct) [PMID 28877994]; SMARCAD1 (BioGRID) [PMID 21549307]; SMARCC2 (BioGRID) [PMID 26344197]; SMN1 (IntAct/BioGRID) [PMID 19928837, 28877994]; SMN2 (IntAct/BioGRID) [PMID 19928837, 28877994]; SMTN (IntAct) [PMID 28877994]; SNAI1 (BioGRID) [PMID 29331416]; SNCA (BioGRID) [PMID 36634849]; SNRNP200 (HPRD) [PMID 15848144]; SNRNP40 (BioGRID) [PMID 37689310]; SNRNP70 (IntAct/BioGRID/HPRD) [PMID 12193588, 28877994, 29802200]; SNRPA (BioGRID) [PMID 34133714, 35271311]; SNRPA1 (HPRD) [PMID 15848144]; SNRPB (BioGRID) [PMID 35271311].
DDX17 interacts with SNRPC (BioGRID) [PMID 29884807, 35271311]; SNW1 (IntAct) [PMID 20467437, 28877994]; SNX9 (IntAct) [PMID 28877994]; SORBS1 (IntAct) [PMID 28877994]; SORBS2 (IntAct) [PMID 28877994]; SORBS3 (IntAct/BioGRID/HPRD) [PMID 16189514]; SOX2 (BioGRID) [PMID 21280222]; SPINT1 (IntAct) [PMID 28877994]; SPRTN (BioGRID) [PMID 23254330, 33567341]; SPTAN1 (IntAct) [PMID 28877994]; SPTBN1 (IntAct) [PMID 28877994]; SQSTM1 (IntAct) [PMID 28877994]; SRC (IntAct) [PMID 28877994]; SREK1 (BioGRID/HPRD) [PMID 14559993]; SRPK1 (BioGRID) [PMID 35831314]; SRRM2 (IntAct) [PMID 28877994]; SRRT (IntAct) [PMID 28877994]; SRSF1 (BioGRID/HPRD) [PMID 15848144, 22939629]; SRSF3 (BioGRID) [PMID 22939629]; SSR1 (IntAct) [PMID 28877994]; SSRP1 (BioGRID) [PMID 35271311]; STAU1 (IntAct/BioGRID) [PMID 23125841, 29374155]; STIP1 (BioGRID) [PMID 33239621]; STOML2 (IntAct) [PMID 28877994]; STON2 (IntAct) [PMID 28877994].
DDX17 interacts with SUMO2 (BioGRID) [PMID 19394292, 32786267]; SUPT5H (BioGRID) [PMID 35271311]; SYNCRIP (BioGRID) [PMID 26344197]; TADA2A (BioGRID) [PMID 20508642]; TAF1 (BIND) [PMID 12808131]; TAF15 (BioGRID) [PMID 29884807, 35831314]; TARDBP (IntAct/BioGRID) [PMID 20020773, 32814053, 35831314]; TCF3 (BioGRID) [PMID 22354994]; TCOF1 (HPRD) [PMID 15848144]; TFCP2 (BioGRID) [PMID 31501420]; THOC7 (IntAct/BioGRID) [PMID 26496610]; THOP1 (BioGRID) [PMID 35831314]; TIFAB (IntAct) [PMID 32101751]; TLE2 (BioGRID) [PMID 37689310]; TLE3 (BioGRID) [PMID 37689310]; TMEM79 (BioGRID) [PMID 32924931]; TMPO (BioGRID) [PMID 28902428]; TNF (BioGRID) [PMID 27545878]; TNIP2 (BioGRID) [PMID 27609421]; TOP1 (IntAct/BioGRID/HPRD) [PMID 15848144, 35271311]; TOP2A (HPRD) [PMID 15848144]; TP53 (IntAct/DIP/BioGRID) [PMID 15660129, 19626115, 32807901]; TRAF6 (BioGRID) [PMID 27507811]; TRIM25 (BioGRID) [PMID 35831314]; TRIM28 (BioGRID) [PMID 29955894].
DDX17 interacts with TRIM3 (BioGRID) [PMID 30542119]; TRIM31 (BioGRID) [PMID 34650049]; TRIM33 (BioGRID) [PMID 36261009]; TRIM67 (BioGRID) [PMID 36215168]; TRUB1 (BioGRID) [PMID 35831314]; TXLNA (BioGRID) [PMID 26344197]; TXLNG (BioGRID) [PMID 26344197]; TXNRD1 (BioGRID) [PMID 35831314]; U2AF2 (IntAct/BioGRID) [PMID 22365833, 26641092]; UBA5 (IntAct/BioGRID) [PMID 26496610]; UBC (BioGRID) [PMID 16196087]; UBE2O (BioGRID) [PMID 36273042]; UFL1 (BioGRID) [PMID 32807901]; USP11 (BioGRID) [PMID 33567341, 36490346]; USP14 (BioGRID) [PMID 30425250]; USP3 (IntAct/DIP) [PMID 24358021]; USP7 (BioGRID) [PMID 36243803]; VCAM1 (IntAct/BioGRID) [PMID 19738201, 22623428]; VHL (BioGRID) [PMID 21942715]; WBP11 (IntAct/BioGRID/HPRD) [PMID 16189514, 22365833, 34133714]; WBP2 (BioGRID) [PMID 27578003]; WDR4 (BioGRID) [PMID 35831314]; WDR5 (BioGRID) [PMID 33022573]; WWOX (BioGRID) [PMID 24550385]; WWP2 (BioGRID) [PMID 25071155, 31048545].
DDX17 interacts with WWTR1 (IntAct) [PMID 24581491]; XPO1 (BioGRID) [PMID 26673895]; XRCC5 (IntAct/DIP/BioGRID) [PMID 20080577, 21679440]; XRCC6 (DIP/BioGRID) [PMID 20080577, 30585729]; YAP1 (IntAct/BioGRID) [PMID 24581491, 27684187, 31501420]; YBX1 (IntAct) [PMID 22118625]; YLPM1 (BioGRID) [PMID 26344197]; YWHAG (HPRD) [PMID 15324660]; ZBTB18 (IntAct) [PMID 35800763]; ZBTB2 (BioGRID) [PMID 33301849]; ZC3H18 (BioGRID) [PMID 29298432]; ZEB1 (BioGRID) [PMID 34462429]; ZFP36 (IntAct/DIP) [PMID 18334637]; ZFYVE21 (BioGRID) [PMID 20890123]; ZRANB1 (BioGRID) [PMID 35944360]; ZWINT (IntAct/BioGRID) [PMID 20360068].
DDX17 is in a complex with ACIN1 (CORUM) [PMID 12226669]; ALYREF (CORUM) [PMID 12226669]; AQR (CORUM) [PMID 12226669]; BCAS2 (CORUM) [PMID 12226669]; BUD13 (CORUM) [PMID 12226669]; BUD31 (CORUM) [PMID 12226669]; CACTIN (CORUM) [PMID 12226669]; CD2BP2 (CORUM) [PMID 12226669]; CDC40 (CORUM) [PMID 12226669]; CDC5L (CORUM) [PMID 12226669]; CDK12 (CORUM) [PMID 12226669]; CFAP20 (CORUM) [PMID 12226669]; CIRBP (CORUM) [PMID 12226669]; CPSF6 (CORUM) [PMID 12226669]; CRNKL1 (CORUM) [PMID 12226669]; CTNNBL1 (CORUM) [PMID 12226669]; CWC15 (CORUM) [PMID 12226669]; CWC22 (CORUM) [PMID 12226669]; DDX1 (CORUM) [PMID 15531877]; DDX23 (CORUM) [PMID 12226669]; DDX39B (CORUM) [PMID 12226669]; DDX3X (CORUM) [PMID 12226669, 15531877]; DDX41 (CORUM) [PMID 12226669]; DDX46 (CORUM) [PMID 12226669]; DDX5 (CORUM) [PMID 12226669, 15531877, 17765891].
DDX17 is in a complex with DGCR8 (CORUM) [PMID 15531877, 17765891]; DHX15 (CORUM) [PMID 12226669, 15531877]; DHX16 (CORUM) [PMID 12226669]; DHX38 (CORUM) [PMID 12226669]; DHX8 (CORUM) [PMID 12226669]; DHX9 (CORUM) [PMID 12226669, 17765891]; DNAJC8 (CORUM) [PMID 12226669]; DROSHA (CORUM) [PMID 15531877]; EFTUD2 (CORUM) [PMID 12226669]; EIF4A3 (CORUM) [PMID 12226669]; ESS2 (CORUM) [PMID 12226669]; EWSR1 (CORUM) [PMID 15531877]; FUS (CORUM) [PMID 15531877, 17765891]; HNRNPDL (CORUM) [PMID 15531877]; HNRNPH1 (CORUM) [PMID 15531877, 17765891]; HNRNPM (CORUM) [PMID 15531877]; HNRNPR (CORUM) [PMID 17765891]; HNRNPU (CORUM) [PMID 15531877, 17765891]; HNRNPUL1 (CORUM) [PMID 15531877]; HSPA5 (CORUM) [PMID 17765891]; HTATSF1 (CORUM) [PMID 12226669]; IGF2BP3 (CORUM) [PMID 12226669]; IK (CORUM) [PMID 12226669]; ILF2 (CORUM) [PMID 15531877]; ILF3 (CORUM) [PMID 15531877, 17765891].
DDX17 is in a complex with ISY1 (CORUM) [PMID 12226669]; LSM2 (CORUM) [PMID 12226669]; LSM3 (CORUM) [PMID 12226669]; LSM4 (CORUM) [PMID 12226669]; LSM6 (CORUM) [PMID 12226669]; LSM7 (CORUM) [PMID 12226669]; LUC7L3 (CORUM) [PMID 12226669]; MAGOH (CORUM) [PMID 12226669]; MFAP1 (CORUM) [PMID 12226669]; MOV10 (CORUM) [PMID 12226669]; MTREX (CORUM) [PMID 12226669]; NCBP1 (CORUM) [PMID 12226669]; NCBP2 (CORUM) [PMID 12226669]; NCL (CORUM) [PMID 17765891]; NUDT21 (CORUM) [PMID 12226669]; PABPC1 (CORUM) [PMID 12226669]; PAXBP1 (CORUM) [PMID 12226669]; PLRG1 (CORUM) [PMID 12226669]; PPIE (CORUM) [PMID 12226669]; PPIH (CORUM) [PMID 12226669]; PPIL1 (CORUM) [PMID 12226669]; PPIL2 (CORUM) [PMID 12226669]; PPIL3 (CORUM) [PMID 12226669]; PPM1G (CORUM) [PMID 12226669]; PPWD1 (CORUM) [PMID 12226669].
DDX17 is in a complex with PRP4K (CORUM) [PMID 12226669]; PRPF18 (CORUM) [PMID 12226669]; PRPF19 (CORUM) [PMID 12226669]; PRPF3 (CORUM) [PMID 12226669]; PRPF31 (CORUM) [PMID 12226669]; PRPF4 (CORUM) [PMID 12226669]; PRPF40A (CORUM) [PMID 12226669]; PRPF6 (CORUM) [PMID 12226669]; PRPF8 (CORUM) [PMID 12226669]; PUF60 (CORUM) [PMID 12226669]; RALY (CORUM) [PMID 15531877]; RBM15 (CORUM) [PMID 12226669]; RBM17 (CORUM) [PMID 12226669]; RBM22 (CORUM) [PMID 12226669]; RBM25 (CORUM) [PMID 12226669]; RBM39 (CORUM) [PMID 12226669]; RBM8A (CORUM) [PMID 12226669]; RNPS1 (CORUM) [PMID 12226669]; SART1 (CORUM) [PMID 12226669]; SF1 (CORUM) [PMID 12226669]; SF3A1 (CORUM) [PMID 12226669]; SF3A2 (CORUM) [PMID 12226669]; SF3A3 (CORUM) [PMID 12226669]; SF3B1 (CORUM) [PMID 12226669]; SF3B2 (CORUM) [PMID 12226669].
DDX17 is in a complex with SF3B3 (CORUM) [PMID 12226669]; SF3B4 (CORUM) [PMID 12226669]; SF3B6 (CORUM) [PMID 12226669]; SLU7 (CORUM) [PMID 12226669]; SMNDC1 (CORUM) [PMID 12226669]; SMU1 (CORUM) [PMID 12226669]; SNRNP200 (CORUM) [PMID 12226669]; SNRNP27 (CORUM) [PMID 12226669]; SNRNP40 (CORUM) [PMID 12226669]; SNRNP70 (CORUM) [PMID 12226669]; SNRPA (CORUM) [PMID 12226669]; SNRPA1 (CORUM) [PMID 12226669]; SNRPB (CORUM) [PMID 12226669]; SNRPB2 (CORUM) [PMID 12226669]; SNRPC (CORUM) [PMID 12226669]; SNRPD1 (CORUM) [PMID 12226669]; SNRPD2 (CORUM) [PMID 12226669]; SNRPD3 (CORUM) [PMID 12226669]; SNRPE (CORUM) [PMID 12226669]; SNRPF (CORUM) [PMID 12226669]; SNRPG (CORUM) [PMID 12226669]; SNU13 (CORUM) [PMID 12226669]; SNW1 (CORUM) [PMID 12226669]; SPEN (CORUM) [PMID 12226669]; SRPK1 (CORUM) [PMID 15531877].
DDX17 is in a complex with SRRM1 (CORUM) [PMID 12226669]; SRRM2 (CORUM) [PMID 12226669]; SRRT (CORUM) [PMID 12226669]; SRSF1 (CORUM) [PMID 12226669]; SRSF11 (CORUM) [PMID 12226669]; SRSF2 (CORUM) [PMID 12226669]; SRSF3 (CORUM) [PMID 12226669]; SRSF4 (CORUM) [PMID 12226669]; SRSF5 (CORUM) [PMID 12226669]; SRSF6 (CORUM) [PMID 12226669]; SRSF7 (CORUM) [PMID 12226669]; SRSF9 (CORUM) [PMID 12226669]; SYF2 (CORUM) [PMID 12226669]; TAF15 (CORUM) [PMID 15531877]; TARDBP (CORUM) [PMID 15531877]; TCERG1 (CORUM) [PMID 12226669]; TFIP11 (CORUM) [PMID 12226669]; THOC1 (CORUM) [PMID 12226669]; THOC2 (CORUM) [PMID 12226669]; THOC3 (CORUM) [PMID 12226669]; THOC5 (CORUM) [PMID 12226669]; THOC6 (CORUM) [PMID 12226669]; THOC7 (CORUM) [PMID 12226669]; TRA2B (CORUM) [PMID 12226669]; TRIR (CORUM) [PMID 12226669].
DDX17 is in a complex with TXNL4A (CORUM) [PMID 12226669]; U2AF1 (CORUM) [PMID 12226669]; U2AF2 (CORUM) [PMID 12226669]; U2SURP (CORUM) [PMID 12226669]; USP39 (CORUM) [PMID 12226669]; VIRMA (CORUM) [PMID 12226669]; WBP11 (CORUM) [PMID 12226669]; WTAP (CORUM) [PMID 12226669]; XAB2 (CORUM) [PMID 12226669]; ZNF207 (CORUM) [PMID 12226669].